GO0006930 substrate dependent cell migration cell extension
Homo sapiens, miEAA, miRWalk GO mature

microRNAs (19):
hsa-let-7a-5p, hsa-miR-1-3p, hsa-miR-103a-3p, hsa-miR-106b-3p, hsa-miR-124-3p, hsa-miR-128-3p, hsa-miR-130b-3p, hsa-miR-155-5p, hsa-miR-186-5p, hsa-miR-197-3p, hsa-miR-19b-3p, hsa-miR-23a-3p, hsa-miR-26a-5p, hsa-miR-30a-5p, hsa-miR-30b-5p, hsa-miR-484, hsa-miR-505-3p, hsa-miR-92a-3p, hsa-miR-92b-3p
